Organism: Homo sapiens
Source: miEAA, miRTarBase mature

microRNAs (48):
- hsa-miR-7-2-3p
- hsa-miR-520g-3p
- hsa-miR-617
- hsa-miR-7-1-3p
- hsa-miR-1295a
- hsa-miR-744-5p
- hsa-miR-1256
- hsa-miR-3661
- hsa-miR-4252
- hsa-miR-3973
- hsa-miR-631
- hsa-miR-34c-5p
- hsa-miR-8088
- hsa-miR-221-5p
- hsa-miR-3124-3p
- hsa-miR-3684
- hsa-miR-4537
- hsa-miR-423-3p
- hsa-miR-30a-5p
- hsa-miR-6884-5p
- hsa-miR-6499-3p
- hsa-miR-561-3p
- hsa-miR-4307
- hsa-miR-181a-5p
- hsa-miR-888-3p
- hsa-miR-8073
- hsa-miR-10a-5p
- hsa-miR-449c-3p
- hsa-miR-2467-3p
- hsa-miR-5588-5p
- hsa-miR-125b-5p
- hsa-miR-520h
- hsa-miR-18a-3p
- hsa-let-7b-5p
- hsa-miR-423-5p
- hsa-miR-200b-3p
- hsa-miR-17-3p
- hsa-miR-149-5p
- hsa-miR-4705
- hsa-miR-6505-3p
- hsa-miR-1227-3p
- hsa-miR-4720-5p
- hsa-miR-485-5p
- hsa-miR-4799-3p
- hsa-miR-10b-5p
- hsa-miR-193b-3p
- hsa-miR-200c-3p
- hsa-miR-429

microRNA set: PABPC1
